Organism: Arabidopsis thaliana
Source: Gene Ontology annotations
Aspect: molecular function
Further genes annotated only to more specific terms: 1116
Evidence codes: IBA biological aspect of ancestor; IDA direct assay; IEA electronic annotation; IMP mutant phenotype; IPI physical interaction; ISS sequence or structural similarity

Genes annotated directly (182):
- ABF1: enables, IPI with AT5G47550 PMID:28756655
- ABF3: enables, IPI with AT5G47550 PMID:28756655
- ABI3: enables, IDA PMID:30183137
- ABI4: enables, IPI with CAB3 PMID:17395793
- AGL15: enables, IDA PMID:27513887
- AGL24: enables, IPI with AGL20 PMID:18339670
- AGL8: enables, IDA PMID:28586421
- AHL1: enables, IDA PMID:15604740; IBA
- ARF1: enables, IDA PMID:9188533
- ARF19: enables, IDA PMID:23020607
- ARF2: enables, IDA PMID:21779177
- ASIL1: enables, IDA PMID:19155348
- AT1G17520: enables, IDA PMID:38566416; IEA
- AT1G22190: enables, IDA PMID:21509693; IPI with PIL5, PIL5 PMID:35351902; IBA
- AT1G36060 (Integrase-type DNA-binding superfamily protein): enables, IPI with PIL5, PIL5 PMID:35351902; IBA
- AT1G61660: enables, IDA PMID:25827016
- AT1G63490: enables, IDA PMID:31038749
- AT1G72740: enables, IDA PMID:38566416; IEA
- AT3G02400: enables, IDA PMID:28332291
- AT3G04590: enables, IDA PMID:41779129; IBA
- AT3G06590: enables, IDA PMID:24009530
- AT3G11580: enables, IDA PMID:25783029
- AT3G12977: enables, IDA PMID:30419294
- AT3G24120 (Homeodomain-like superfamily protein): enables, IDA PMID:26586833; IPI with PAP10 PMID:26586833
- AT3G45260: enables, IDA PMID:24821766
- AT3G53310: enables, IDA PMID:32391591
- AT4G03090: enables, IDA PMID:31919300; IBA
- AT4G16150: enables, IDA PMID:28351986
- AT4G17810: enables, IDA PMID:31732703
- AT4G17950: enables, IDA PMID:41644063; IBA
- AT4G31880: enables, IDA PMID:36223079
- AT4G38900: enables, IDA PMID:27660483
- AT5G01380: enables, IDA PMID:15044016
- AT5G23280 (TCP family transcription factor): enables, IPI with CYCD1;1 PMID:30474211; IBA
- AT5G43410: enables, IDA PMID:26038230; IPI with PR4 PMID:26038230; IPI with PDF1.2 PMID:26038230
- AT5G65590: enables, IDA PMID:23453954
- ATAF2: enables, IPI with AT1G68907 PMID:22937923; IEA
- ATDOF4.2: enables, IDA PMID:23095045
- ATH1 (homeobox protein ATH1): enables, IDA PMID:16497162; IDA PMID:33888582
- ATHB13: enables, IDA PMID:11247607; IEA; IBA
- ATML1: enables, IDA PMID:11439135
- B160: enables, IDA PMID:33604650
- BBX31: enables, IDA PMID:34015131
- bHLH34: enables, IDA PMID:29321786
- BPC1: enables, IDA PMID:15722463; IBA
- bZIP1: enables, IPI with MCCA PMID:26843062; IPI with THA1 PMID:26843062; IPI with AT4G38340 PMID:26843062
- bZIP16: enables, IDA PMID:18315949; IEA; IBA
- BZIP17: enables, IPI with AT4G29520 PMID:30287478
- bZIP44 (basic leucine-zipper 44): enables, IDA PMID:23461773
- BZIP53: enables, IDA PMID:15047879; IPI with ERD5 PMID:16810321; IDA PMID:19531597
- BZIP60: enables, IPI with AT5G42050 PMID:34618053
- bZIP68: enables, IDA PMID:18315949; IEA; IBA
- BZO2H1: enables, IDA PMID:16810321
- CBP60G: enables, IDA PMID:20921422; IDA PMID:21615571; IBA
- CCA1: enables, IDA PMID:21471455; IDA PMID:28790150
- CHR11: enables, IPI with YUC4 PMID:30538233
- COL3: enables, IPI with FT, BBX32 PMID:27999181
- CRC (Plant-specific transcription factor YABBY family protein): enables, IPI with YUC4 PMID:30538233
- DDF1: enables, IPI with GA2OX7 PMID:18643985
- DI19: enables, IDA PMID:23404561; IBA
- DOF4.3: enables, IDA PMID:23095045
- DUO1: enables, IDA PMID:21285328
- DYT1: enables, IPI with TDF1 PMID:25284309; IBA
- EDM2: enables, IDA PMID:23940361
- EEL: enables, IDA PMID:32690755
- ERF53: enables, IDA PMID:23625358
- ERF7: enables, IDA PMID:15994908
- ERF73: enables, IDA PMID:24728113; IDA PMID:32977426
- FLP: enables, IDA PMID:20675570; IEA
- GBF1: enables, IDA PMID:1373374; IEA; IBA
- GBF2: enables, IDA PMID:1373374; IEA; IBA
- GBF3 (G-box binding factor 3): enables, IDA PMID:1373374; IEA; IBA
- GBF4: enables, IDA PMID:8146148
- GBF6: enables, IDA PMID:15047879
- GL2 (HD-ZIP IV family of homeobox-leucine zipper protein with lipid-binding START domain-containing protein): enables, IPI with RHD6 PMID:26486447; IPI with LRL1 PMID:26486447; IPI with LRL2 PMID:26486447; IPI with RSL2 PMID:26486447; 1 more
- GT-1: enables, IDA PMID:7866025
- GTL1: enables, IDA PMID:21169508; IEA
- HAT3.1: enables, IDA PMID:17530779; IEA
- HB-1: enables, IDA PMID:11247607; IDA PMID:8253077; IEA; IBA
- HB-2: enables, IDA PMID:8253077; IEA
- HB-3: enables, IDA PMID:11247607; IEA; IBA
- HB16: enables, IDA PMID:11247607; IEA; IBA
- HB17: enables, IPI with SIGE PMID:28358040; IEA
- HB33: enables, IDA PMID:16428600
- HB5 (homeobox protein 5): enables, IDA PMID:11247607; IEA; IBA
- HB51: enables, IDA PMID:16554366; IBA
- HB6: enables, IDA PMID:11247607; IEA; IBA
- HDA9: enables, IDA PMID:27873573
- HDG7 (homeodomain GLABROUS 7): enables, IDA PMID:16778018
- HDG9: enables, IDA PMID:16778018
- HEC1: enables, IDA PMID:26293302
- HSFA2: enables, IDA PMID:30778176; IEA
- IDD16: enables, IPI with SPCH PMID:30623555
- IDD4 (indeterminate(ID)-domain 4): enables, IDA PMID:24821766
- IDD5: enables, IDA PMID:24821766
- JKD: enables, IDA PMID:24821766
- JMJD5 (2-oxoglutarate (2OG) and Fe(II)-dependent oxygenase superfamily protein): enables, IDA PMID:29923261
- LFY: enables, IDA PMID:18784751
- LIF2: enables, IDA PMID:27495811
- MEA (SET domain-containing protein): enables, IDA PMID:16651654
- MEE45: enables, IDA PMID:33730150
- MGP: enables, IDA PMID:24821766
- MMD1: enables, IDA PMID:26348709
- MNP: enables, IDA PMID:26390296; IEA
- MYB115: enables, IPI with BZO1 PMID:26029237; IPI with scpl17 PMID:26029237; IPI with AOP3 PMID:26029237; IPI with MAM1 PMID:26029237; 1 more
- MYB118: enables, IDA PMID:25194028; IPI with BZO1 PMID:26029237; IPI with scpl17 PMID:26029237; IPI with MAM1 PMID:26029237; 1 more
- MYB33: enables, IDA PMID:15226253
- MYB3R-4: enables, IDA PMID:21862669
- MYB49: enables, IDA PMID:30782964; IPI with HIPP22, AT4G10465, AT4G10465, BHLH101 PMID:30782964
- MYB59 (myb domain protein 59): enables, IDA PMID:30760559; IEA; IBA
- MYB80: enables, IDA PMID:21673079
- MYB88: enables, IDA PMID:20675570; IEA
- MYB94: enables, IDA PMID:25305760; IEA
- MYB96: enables, IDA PMID:21398568; IEA
- MYB98 (myb domain protein 98): enables, IDA PMID:17693534; IDA PMID:18410484
- MYBR1: enables, IDA PMID:23603962
- MYC2: enables, IDA PMID:25490915; IPI with TPS10 PMID:25490915
- NAC012: enables, IDA PMID:20935069
- NAC015 (NAC domain containing protein 15): enables, IDA PMID:27803060
- NAC025: enables, IDA PMID:30419294; IEA
- NAC050: enables, IDA PMID:24045019; IDA PMID:26617990
- NAC052: enables, IDA PMID:24045019; IDA PMID:26617990
- NAC071: enables, IDA PMID:25182467
- NAC074: enables, IDA PMID:29808023
- NAC101: enables, IDA PMID:20935069; IDA PMID:20952636
- NAC3: enables, IDA PMID:21303842
- NAC6: enables, IDA PMID:23340744; IDA PMID:29808023
- NF-YC9 (nuclear factor Y, subunit C9): enables, IDA PMID:27624486
- NGA1: enables, IDA PMID:30183137
- NTL8 (NTM1-like 8): enables, IDA PMID:28649093
- NTMC2T4: enables, IDA PMID:21252258; IPI with THAS1 PMID:21252258
- PC-MYB1: enables, IDA PMID:21862669
- PHYB: enables, IDA PMID:27789797
- PIF3: enables, IDA PMID:31732705
- PrfB3: enables, IDA PMID:21771930
- PRHA: enables, IDA PMID:9351248; IEA
- RAP2.11: enables, IDA PMID:22406475
- RAP2.4: enables, IDA PMID:21509693; IBA
- RAP2.7: enables, IDA PMID:25934507; IPI with FT PMID:25934507
- RD26: enables, IDA PMID:29659022
- REF6: enables, IMP PMID:30267471; IMP PMID:30778176; IDA PMID:31048693; IDA PMID:32257379
- RGL2: enables, IDA PMID:27624486
- RPL: enables, IDA PMID:15155890
- RVE8: enables, IDA PMID:23638299
- SARD1: enables, IDA PMID:20921422; IDA PMID:21615571; IBA
- SCR (GRAS family transcription factor): enables, IDA PMID:17446396
- SHN1: enables, IPI with LACS2 PMID:17449808
- SHR: enables, IDA PMID:16640459; IDA PMID:17446396
- SOB3: enables, IDA PMID:41779129
- SPL10: enables, IPI with AGL79 PMID:29354153
- SR1: enables, IDA PMID:12218065; IDA PMID:28351986
- SRS5: enables, IDA PMID:30150309
- STOP1: enables, IDA PMID:30559192; IPI with AT5G01720 PMID:30559192; IDA PMID:30882866; IBA
- STZ: enables, IDA PMID:15333755
- SUVR5: enables, IDA PMID:23071452
- SVP: enables, IPI with AT2G03500 PMID:25132385
- SWP: enables, IDA PMID:36063057
- TBL37: enables, IPI with MYC2 PMID:32732351
- TCP14: enables, IDA PMID:31604812; IBA
- TCP20: enables, IPI with TCP9 PMID:22718775; IPI with LOX2 PMID:22718775; IBA
- TFL2: enables, IDA PMID:27495811; IBA
- TGA1: enables, IDA PMID:20716698; IEA
- TINY2: enables, IDA PMID:16053711
- UNE10: enables, IDA PMID:31732705
- UNE16: enables, IDA PMID:26586833; IPI with PAP10 PMID:26586833
- VIP1: enables, IDA PMID:19820165; IDA PMID:25093810
- VND7: enables, IDA PMID:20935069
- VOZ1: enables, IDA PMID:15295067; IEA; IBA
- VOZ2: enables, IDA PMID:15295067; IEA; IBA
- WOX5: enables, IPI with AT2G34140 PMID:26028217
- WRI4: enables, IDA PMID:27337244
- WRKY12: enables, IPI with YSL1, YSL3 PMID:36223275; IEA
- WRKY28: enables, IDA PMID:21595875; IEA
- WRKY4: enables, IDA PMID:15705956; IDA PMID:18570649; IEA
- WRKY46: enables, IDA PMID:24773321; IDA PMID:26252246; IEA
- WRKY55: enables, IDA PMID:32680933; IPI with EDS16, PBS3, RBOHD PMID:32680933; IEA
- WRKY70 (WRKY DNA-binding protein 70): enables, IDA PMID:24104863; IEA
- YY1: enables, IDA PMID:22508367; IDA PMID:26961720; IEA
- ZF1: enables, IDA PMID:15333755; IEA
- ZF2: enables, IDA PMID:15333755
- ZF3: enables, IDA PMID:15333755; IEA
- ZFP2: enables, IDA PMID:39999844

Genes annotated directly: enables, IEA (199):
AT3G49930, WRKY50, GATA19, GATA7, WRKY19, AT3G14880, WRKY51, HSFA3, WRKY21, AT4G18650, NF-YB7, WRKY45, WRKY31, PTL, AT4G18660, NAM, AT5G56200, GATA17, AT2G12900, AT2G21235, NF-YB6, WRKY69, WRKY3, WRKY62, WRKY29,
WRKY35, AT5G44080, PAN, WRKY32, GATA1, TGA7, GATA12, NAC2, HAT14, WRKY11, AT1G76880, NF-YB10, RHA1, WRKY42, AT2G13150, WRKY68, WRKY72, INP1, TGA6, AHBP-1B, WRKY14, HB4, WRKY34, WRKY8, HAT22,
WRKY66, WRKY67, WRKY49, HSF3, ZW2, WRKY57, bZIP75, AT4G18870, AT1G15320, RRS1, GATA23, WRKY65, WRKY2, BME3, HSFB4, AT-HSFB2B, bZIP48, GATA16, GATA11, AT1G19490, HAT9, HSF1, RAS1, GATA13, TGA10,
WRKY22, GATA27, HSFA8, HAT2, HSFA1D, MYB30, WRKY41, HSFC1, GATA26, WRKY40, GATA29, NF-YB1, bZIP52, WRKY23, WRKY26, HB18, WRKY9, WRKY61, NF-YB8, WRKY24, AT3G29340, bZIP70, WRKY60, WRKY20, AT4G04404,
LON1, AT5G07160, HSFA6B, WRKY25, TGA4, ZML1, TTG2, TGA9, MYB100, MYB12, ZML2, HSF4, bZIP42, WRKY74, WRKY30, HAT3, HSFB2A, bZIP58, AT2G37020, GATA15, AT3G32090, HSFA9, NAC047, WRKY39, AT4G18680,
WRKY59, NF-YB2, AT4G19630, MYB22, GATA3, WRKY64, WRKY15, CGA1, bZIP6, NF-YB5, bZIP7, WRKY7, ATAF1, DOG1, WRKY13, TGA3, WRKY36, WRKY17, HSFA6A, ABO3, WRKY38, bZIP3, HSFA1E, AT-HSFA5, GATA6,
ZIM, GATA9, HAT1, ABI5, HSFA7A, MYB112, GATA10, HSF A4A, GATA5, WRKY75, WRKY18, WRKY43, HSFB3, GATA14, GT2, WRKY10, WRKY71, AT4G18690, AT-HSFA7B, UNE4, AT2G03780, GATA20, MYB116, TTR1, NF-YB3,
LON3, NAC032, WRKY58, NAP, WRKY33, LON4, AT4G16141, GATA4, bZIP5, ZAP1, NF-YB4, WRKY54, LEC1, WRKY53, WRKY56, GNC, WRKY48, OBF5, NAC102, WRKY6, GATA2, WRKY27, WRKY47, AT1G77570

Genes annotated directly: enables, IBA (106):
HB40, ARR6, HB52, APRR4, TCP4, PRR9, BPC6, AT3G06760, AT5G62260, AT5G57580, AT3G07260, HRB1, AT5G65130, AT5G22890, PRR3, FHA2, PRR5, RR3, TCP2, HB21, ARR9, ARR15, TCP3, PRR7, RR5,
TCP12, BPC7, AT1G10610, AT2G40435, TCP5, AT4G25800, AT3G61310, AT4G29930, SCRM2, AT1G63470, RR18, AT5G57150, AT5G62570, AT2G33620, AT5G46640, TCP11, RR23, RR16, AT2G24300, BPC3, AT5G63080, TOC1, AT2G18750, RR12, AT4G39780,
ARR3, AT5G10570, AT3G05700, BPC5, AT1G35560, HB22, RR2, TCP24, RR1, BPC4, AT1G02990, FRU, AT2G37000, AT4G00200, AT1G02750, AT4G02200, AT5G51910, RR13, RR19, AT3G56220, AT1G63480, AT5G26990, RR20, ARR7, ARR11,
BRC1, AT5G51590, TCP15, RR14, TCP16, TCP9, AT2G45850, bHLH093, BPC2, AT4G25320, RR17, ICE1, TCP1, AMS, AT1G29270, TCP10, AT2G22200, AT3G62900, HB53, TCP17, APRR8, PTF1, AT2G36560, AT4G31000, AT5G41030,
AT1G72010, AT4G22770, TCP8, ARR4, RR10, RR21

Genes annotated directly: enables, ISS (8):
- ANAC026 (NAC (No apical meristem) domain transcriptional regulator superfamily protein)
- MYB3R-3 (myb domain protein 3r-3)
- MYB3R-5 (myb domain protein 3r-5)
- MYB3R2 (myb domain protein 3r2)
- NAC007 (NAC 007)
- NAC076 (NAC domain containing protein 76)
- NAC105 (NAC domain containing protein 105)
- VND1 (vascular related NAC-domain protein 1)

Genes annotated directly: enables, IEA; IBA (17):
AtHB23 ATHB54 HB-12 HB-7 HB20 MYB108 MYB121 MYB2 MYB21 MYB24 MYB27 MYB305 MYB48 MYB57 MYB62 MYB78 MYB79

Complexes and other annotated entities (1):
- TGA2 complex: enables, IDA PMID:19915088

GO term: sequence-specific DNA binding
Binding to DNA of a specific nucleotide composition, e.g. GC-rich DNA binding, or with a specific sequence motif or type of DNA e.g. promotor binding or rDNA binding.
Identifier: GO:0043565
Synonyms: sequence specific DNA binding
Parent terms: is a DNA binding
Child terms with annotated genes: methyl-CpG binding (20); telomeric repeat DNA binding (35); sequence-specific single stranded DNA binding (13); sequence-specific double-stranded DNA binding (1405)
